Organism: Macaca mulatta
Source: Gene Ontology annotations
Aspect: biological process
Evidence codes: IEA electronic annotation

Genes annotated directly: involved in, IEA (13):
ABCC6, ALPL, ANKH, ENPP1, ENPP3, FGF23, PTH, SFRP4, SLC17A6, SLC17A7, SLC17A8, SLC34A1, TMEM174

Further genes annotated to more specific terms (4):
- XPR1 (xenotropic and polytropic retrovirus receptor 1)
- GCM2 (glial cells missing transcription factor 2)
- SLC34A3 (solute carrier family 34 member 3)
- SLC34A2 (solute carrier family 34 member 2)

GO term: phosphate ion homeostasis
Any process involved in the maintenance of an internal steady state of phosphate ions within an organism or cell.
Identifier: GO:0055062
Synonyms: Pi homeostasis
Parent terms: is a inorganic ion homeostasis
Child terms with annotated genes: intracellular phosphate ion homeostasis (6)
